taste bud formation (GO:0061195)
Danio rerio, FishEnrichr library GO Biological Process GeneRIF Predicted zscore

Set type: genes predicted for the term from their co-expression with genes already linked to it

Genes (92):
- acvr1l (activin A receptor, type 1 like)
- ajuba (ajuba LIM protein)
- akap12b (A-kinase anchoring protein 12b)
- anln (anillin, actin binding protein)
- arf1 (ARF GTPase 1)
- aspm (assembly factor for spindle microtubules)
- cad (carbamoyl-phosphate synthetase 2, aspartate transcarbamylase, and dihydroorotase)
- ccnd1 (cyclin D1)
- ccne1 (cyclin E1)
- cdc25b (cell division cycle 25B)
- cdh1 (cadherin 1, type 1, E-cadherin (epithelial))
- cdt1 (chromatin licensing and DNA replication factor 1)
- chd7 (chromodomain helicase DNA binding protein 7)
- chd8 (chromodomain helicase DNA binding protein 8)
- cnot8 (CCR4-NOT transcription complex, subunit 8)
- ctcf (CCCTC-binding factor (zinc finger protein))
- ctnna1 (catenin alpha 1)
- cxadr (CXADR cell adhesion molecule)
- cyp26a1 (cytochrome P450 family 26 subfamily A member 1)
- ddx39ab (DExD-box helicase 39Ab)
- dtl (denticleless E3 ubiquitin protein ligase adapter)
- dvl2 (dishevelled segment polarity protein 2)
- ehd1b (EH domain containing 1b)
- elavl1a (ELAV like RNA binding protein 1a)
- epb41l5 (erythrocyte membrane protein band 4.1 like 5)
- epcam (epithelial cell adhesion molecule)
- esco2 (establishment of sister chromatid cohesion N-acetyltransferase 2)
- ezh2 (enhancer of zeste 2 polycomb repressive complex 2 subunit)
- fbl (fibrillarin rRNA 2'-O-methyltransferase)
- fgf3 (fibroblast growth factor 3)
- foxa3 (forkhead box A3)
- foxh1 (forkhead box H1)
- ftr82 (finTRIM family, member 82)
- gata6 (GATA binding protein 6)
- gpc4 (glypican 4)
- grhl3 (grainyhead like transcription factor 3)
- gsc (goosecoid)
- gspt1l (G1 to S phase transition 1, like)
- has2 (hyaluronan synthase 2)
- hcfc1a (host cell factor C1a)
- hdac1 (histone deacetylase 1)
- ippk (inositol-pentakisphosphate 2-kinase)
- irag2 (inositol 1,4,5-triphosphate receptor associated 2)
- ism1 (isthmin 1)
- itga5 (integrin subunit alpha 5)
- jupa (junction plakoglobin a)
- kif11 (kinesin family member 11)
- lft1 (lefty1)
- llgl2 (LLGL scribble cell polarity complex component 2)
- metap2b (methionyl aminopeptidase 2b)
- mttp (microsomal triglyceride transfer protein)
- mych (myelocytomatosis oncogene homolog)
- nanog (nanog homeobox)
- ncapd2 (non-SMC condensin I complex, subunit D2)
- ncaph (non-SMC condensin I complex, subunit H)
- nucleolin (nucleolin multifunctional protein)
- pak4 (p21 protein (Cdc42/Rac)-activated kinase 4)
- pard6gb (par-6 family cell polarity regulator gamma b)
- pip5k1aa (phosphatidylinositol-4-phosphate 5-kinase, type I, alpha, a)
- plxnb2a.1 (plexin b2a, tandem duplicate 1)
- pou5f3 (POU domain, class 5, transcription factor 3)
- prpf8 (pre-mRNA processing factor 8)
- rab8a (RAB8A, member RAS oncogene family)
- rac1a (Rac family small GTPase 1a)
- racgap1 (Rac GTPase activating protein 1)
- rarab (retinoic acid receptor, alpha b)
- rbpja (recombination signal binding protein for immunoglobulin kappa J region a)
- rfx2 (regulatory factor X, 2 (influences HLA class II expression))
- ror2 (receptor tyrosine kinase-like orphan receptor 2)
- sass6 (SAS-6 centriolar assembly protein)
- slc16a1b (solute carrier family 16 member 1b)
- slc16a3b (solute carrier family 16 member 3b)
- smad5 (SMAD family member 5)
- smarca4a (SWI/SNF related BAF chromatin remodeling complex subunit ATPase 4a)
- snai1a (snail family zinc finger 1a)
- sox11b (SRY-box transcription factor 11b)
- ssrp1a (structure specific recognition protein 1a)
- stm (starmaker)
- tbx16 (T-box transcription factor 16)
- tbxta (T-box transcription factor Ta)
- tdgf1 (teratocarcinoma-derived growth factor 1)
- tjp3 (tight junction protein 3)
- tmprss4a (transmembrane serine protease 4a)
- tnpo2a (transportin 2a)
- tor1 (torsin family 1)
- ttk (ttk protein kinase)
- uhrf1 (ubiquitin-like with PHD and ring finger domains 1)
- vangl2 (VANGL planar cell polarity protein 2)
- vgll4l (vestigial like 4 like)
- wee1 (WEE1 G2 checkpoint kinase)
- wnt8a (wingless-type MMTV integration site family, member 8a)
- znf574 (zinc finger protein 574)
